Organism: Mus musculus
Source: MSigDB 2026.2.Mm, GO biological process

Members (435):
Abca2, Adam8, Adam9, Adgrb1, Adra2a, Agap2, Agbl4, Agtpbp1, Akt1, Alad, Amer1, Anks1, Anxa2, Apc, Apoe, App, Aqp11, Araf, Asb11, Asb5, Asb9, Atg4b, Atg7, Atp13a2, Atp5if1,
Atraid, Atxn3, Aurka, Axin1, Axin2, Azin1, Azin2, Bag2, Bag5, Bag6, Bbs7, Bcap29, Bcap31, Bmal1, Btrc, C4bp, Caml, Cav1, Cbfa2t3, Cblb, Cbx4, Ccar2, Ccdc22, Ccdc6, Cd81,
Cdc20, Cdc20b, Cdh1, Cdk1, Cdk5rap3, Cdkn2a, Cenatac, Chek2, Chfr, Chmp6, Clec16a, Clu, Commd1, Cop1, Crebrf, Csnk1a1, Csnk1d, Csnk1e, Csnk2a1, Csnk2a2, Csnk2b, Cst3, Ctsa, Ctsc, Cul4a,
Cul4b, Cyp51, Dab2, Dab2ip, Dact1, Dcaf1, Dda1, Ddb1, Ddrgk1, Dedd, Desi1, Det1, Disc1, Dlgap1, Dmwd, Dnaaf4, Dnajb2, Dtl, Dvl1, Dysf, Ecscr, Egf, Egfr, Egln2, Eif3h,
Epm2a, Ezr, F8a, Faf1, Fam83d, Fbxl20, Fbxl5, Fbxo11, Fbxo2, Fbxo22, Fbxo32, Fbxo38, Fbxo43, Fbxw7, Fbxw8, Fhit, Flna, Fmn2, Fmr1, Foxf2, Foxo1, Furin, Fyn, Fzr1, Gabarap,
Gabarapl2, Gba1, Gclc, Gfap, Gga1, Gga3, Gipc1, Gja1, Glmn, Gna12, Gpc3, Gpld1, Gpx1, Grin2a, Grin2c, Gsk3a, Gsk3b, Hamp, Hamp2, Herpud1, Hfe, Hipk2, Hmgcr, Hsp90aa1, Hsp90ab1,
Hspa1a, Hspa1b, Hspa5, Hspbp1, Ier3, Ifng, Igf2bp2, Il10, Il1b, Il33, Ins1, Ins2, Irak3, Itch, Kat2a, Kat2b, Kcne2, Klhl40, L3mbtl1, L3mbtl3, Lamp3, Laptm4b, Laptm5, Lats1, Ldlr,
Lpcat1, Lrig2, Lrp1, Lrrk2, Mad2l1, Mad2l2, Map1a, Mapk15, Mapk3, Mapk8, Mapk9, Marchf2, Marchf7, Mdm2, Mdm4, Mfsd8, Mgat3, Msn, Mtm1, Mtor, Mycbp2, Mylip, N4bp1, Ndfip1, Ndufa13,
Nedd4, Nedd4l, Nell1, Neurl3, Nfe2l1, Nkd1, Nkd2, Nop53, Nos2, Nqo1, Nrdc, Nrg1, Nsf, Nub1, Nudt15, Nupr1, Oaz1, Oaz2, Oaz3, Odc1, Ogt, Ophn1, Osbpl7, Pabir1, Pabir2,
Pabpn1l, Pacsin3, Paqr3, Park7, Pbk, Pcsk5, Pcsk9, Pdcl3, Phb1, Phf20l1, Pias1, Pin1, Pin1rt1, Pithd1, Pkd1, Plk1, Plk2, Plk3, Pml, Ppef1, Ppp2ca, Ppp2r3a, Prickle1, Prkaca, Prkcg,
Prkn, Prmt6, Psen1, Psen2, Psma1, Psma2, Psma3, Psma4, Psma5, Psma6, Psma7, Psmb1, Psmb2, Psmb3, Psmb4, Psmb5, Psmb6, Psmb7, Psmd1, Psmd10, Psmd14, Psmd2, Psmd3, Psme1, Psme2,
Psme3, Psme3ip1, Psmf1, Pten, Ptk2, Ptk2b, Ptpn3, Pttg1ip, Qrich2, Rab7, Rack1, Rad23a, Rad23b, Rbx1, Rchy1, Rdx, Rela, Rgma, Rgn, Rgp1, Rhbdd1, Rhbdd3, Rhbdf1, Ric1, Rilp,
Rnf139, Rnf180, Rnf185, Rnf19a, Rnf40, Rnf41, Rnft1, Rnft2, Rpl11, Rpl23, Rpl5, Rps7, Rybp, Samd9l, Sco1, Sec22b, Senp1, Serpinb1a, Serpinb1b, Serpine2, Set, Sf3b3, Sgsm3, Sgta, Sh3d19,
Sh3rf2, Shh, Sik2, Sirt1, Sirt2, Sirt6, Smad3, Smad4, Smarcc1, Smurf1, Snca, Snf8, Snrnp70, Snx1, Snx12, Snx3, Snx33, Snx9, Socs4, Socs5, Sorl1, Sox17, Sox9, Stk33, Stub1,
Stx5a, Styx, Sufu, Sumo1, Sumo2, Sumo3, Svip, Taf9, Tgfb1i1, Timp1, Timp2, Timp3, Timp4, Tiparp, Tlk2, Tmem132a, Tmem168, Tmem259, Tmem67, Tmem9, Tmf1, Tmtc3, Tmx1, Tnf, Tnfaip3,
Tnfrsf1b, Tnfsf12, Traf7, Trem2, Trf, Trib1, Trib2, Trib3, Trim30a, Trim32, Trim39, Trim40, Trim67, Tspan15, Tspan17, Tspan5, Ttc36, Ubb, Ube2k, Ube2v2, Ube3a, Ubqln1, Ubqln2, Ubqln4, Ubr3,
Ubxn1, Ubxn2a, Uchl5, Ufl1, Ufsp2, Usp13, Usp14, Usp19, Usp25, Usp26, Usp38, Usp5, Usp7, Usp8, Usp9x, Vcp, Vgll4, Vip, Vps11, Vps28, Vps35, Wac, Wdr20rt, Wdr91, Wnt1,
Wnt10b, Wnt5a, Xbp1, Xpo1, Zdhhc2, Zer1, Zfand2a, Zfp418, Zp3r, Zyg11b

Gene set: GOBP_REGULATION_OF_PROTEIN_CATABOLIC_PROCESS
regulation of protein catabolic process
Exact source: GO:0042176
